Organism: Drosophila melanogaster
Source: FlyBase gene groups

Members (2):
- CG4239 (uncharacterized protein)
- CG33061 (uncharacterized protein)

Gene group: Trimeric intracellular cation channel subunits (TRIC)
Identifier: FBgg0001887
Parent terms: subgroup of Potassium channel subunits (KCN)
